Organism: Homo sapiens
Source: Probes & Drugs

Targets (6):
- CYP1A2 (cytochrome P450 family 1 subfamily A member 2): biochemical pActivity 4.8
- CYP2C19 (cytochrome P450 family 2 subfamily C member 19): biochemical pActivity 5.7
- CYP2C9 (cytochrome P450 family 2 subfamily C member 9): biochemical pActivity 5.15
- CYP3A4 (cytochrome P450 family 3 subfamily A member 4): biochemical pActivity 4.4
- HSD17B10 (hydroxysteroid 17-beta dehydrogenase 10): biochemical pActivity 4.7
- TSHR (thyroid stimulating hormone receptor): biochemical pActivity 4.6

Compound: PD232969
